Organism: Mus musculus
Source: MSigDB 2026.2.Mm, Mammalian Phenotype Ontology

Members (5):
Gfra1, Esr2, Mpzl3, Sgk3, Gfra2

Gene list: MP_ABNORMAL_HAIR_FOLLICLE_REGRESSION
abnormal length of time for the onset of catagen phase of the cyclic transformation of the hair follicle
Exact source: MP:0003875
